GO term: response to fibroblast growth factor
Species: Homo sapiens
Database: Gene Ontology annotations
Description: Any process that results in a change in state or activity of a cell or an organism (in terms of movement, secretion, enzyme production, gene expression, etc.) as a result of a fibroblast growth factor stimulus.
Identifier: GO:0071774
Synonyms: response to FGF stimulus; response to fibroblast growth factor stimulus
Parent terms: is a response to growth factor
Child terms with annotated genes: cellular response to fibroblast growth factor stimulus (72)
Aspect: biological process
Evidence codes: IEA electronic annotation; ISS sequence or structural similarity

Genes annotated directly (2):
- ELK1 (ETS transcription factor ELK1): involved in, ISS; IEA
- IER2 (immediate early response 2): involved in, ISS; IEA

Genes annotated directly: involved in, IEA (6):
CASR, KCNC1, KL, NPR2, PTH, SCGB1A1

Further genes annotated to more specific terms (71):
GALNT3, FLRT3, FGF4, CHRD, CRIPTO, IQGAP1, FGFR1, POSTN, KDM5B, FGF23, HYAL1, NR4A1, GCLM, RAB14, FGF20, FGF18, FGF2, FGF1, FGF16, ZFP36L1, TBX2, FGF10, FGFR2, FGF7, FGFRL1,
PTPN11, DLL4, FRS3, CPS1, FGFR4, COL1A1, CXCL13, CD44, FGF5, MIR149, FRS2, KIF16B, ZFP36L2, NDNF, SHOC2, FGF9, FGF3, FGF6, CHURC1, PTPN1, EGR3, FGF17, FLRT2, FLRT1, TBX1,
CEP57, DSTYK, FGF22, SHCBP1, LHX1, FGF19, HYAL2, FIBP, ITGB1BP1, FGF21, FGF8, TRIM71, SNCA, CCL2, FGFR3, CCL5, GCLC, CXCL8, ZFP36, NOG, MIR339
